Transcription factor: Gadd45a (growth arrest and DNA-damage-inducible 45 alpha)
Species: Mus musculus
Database: TransmiR v3, ChIP-seq

Level 1: binding at a predicted promoter (2):
mmu-mir-101c, mmu-mir-6236
